# specification of animal organ identity

Organism: Drosophila melanogaster
Source: Gene Ontology annotations
Aspect: biological process
Evidence codes: IMP mutant phenotype; TAS traceable author statement

The regionalization process in which the identity of an animal organ primordium is specified. Identity is considered to be the aggregate of characteristics by which a structure is recognized.

Genes annotated directly (4):
- hth (homothorax): involved in, TAS PMID:11934862
- Dll (Distal-less): involved in, IMP PMID:11934862; IMP PMID:1358457; IMP PMID:9303541
- ss (spineless): involved in, IMP PMID:15798200
- Ubx (Ultrabithorax): involved in, IMP PMID:10433837

Identifier: GO:0010092
Parent terms: is a regionalization; part of animal organ formation
